GO term: cell periphery
Species: Candida dubliniensis CD36
Database: Gene Ontology annotations
Description: The broad region around and including the plasma membrane of a cell, encompassing the cell cortex (inside the cell), the plasma membrane, and any external encapsulating structures.
Identifier: GO:0071944
Parent terms: is a cellular anatomical structure
Child terms with annotated genes: plasma membrane (30); cell cortex (81)
Aspect: cellular component
Evidence codes: IEA electronic annotation

Genes annotated directly (3):
- ISC1 (inositol phosphosphingolipid phospholipase): located in, IEA
- PHO84 (phosphate transporter): located in, IEA
- RSP5 (NEDD4 family E3 ubiquitin-protein ligase): located in, IEA

Further genes annotated to more specific terms (101):
ACT1 AGE1 ARC15 ARC18 ARE2 ARP2 ARP3 BEM1 BMH1 BNI1 CAS4 CBK1 CD36_03960 CD36_06270 CD36_08190 CD36_10560 CD36_12670 CD36_16250 CD36_21070 CD36_22340 CD36_28410 CD36_32810 CD36_34460 CD36_41840 CD36_60210
CD36_73140 CD36_87380 CD36_87640 CDC10 CDC12 CDC14 CDC24 CDC3 CDC42 CHC1 CHO2 CLC1 CNA1 COF1 CRN1 CST20 CTR2 DBF2 DNM1 ECM7 ERG11 FLC2 FMP45 FTH1 FTH2
FTR2 GIN4 GLC7 GPA2 GSC1 HGT7 HOF1 HST6 IQG1 KAR2 KAR3 KIN2 KIP2 LRG1 LRO1 LSP1 MLC1 MOB1 MOB2 MYO1 MYO2 MYO5 OLE1 PFY1 PIN3
PMR1 PTR22 RAS1 RGA2 RGD1 RHO1 RHO3 ROM2 RVS161 RVS167 SAC1 SAC6 SAC7 SEC2 SEC6 SEC8 SLA2 SLM2 SSO2 STE11 STE3 TPD3 TPM2 TSC11 WSC1
YPT31
